# PMC3966557 F1

Organism: Homo sapiens
Source: Enrichr library PFOCR Pathways 2023
Set type: genes read from a pathway figure of a published paper
Resource: https://pfocr.wikipathways.org/

Genes (9):
AXIN2 CASR NFATC1 PTH RGS10 RGS12 RGS18 RGS2 RGS5

Study: PMC3966557
